Organism: Homo sapiens
Source: miEAA, miRTarBase mature

microRNAs (3):
hsa-miR-192-5p hsa-miR-215-5p hsa-miR-335-5p

microRNA set: FAM110C
